Phenotype: decreased glutathione transferase activity during stationary phase
Species: Schizosaccharomyces pombe
Database: PomBase single-locus phenotype annotations
Description: A molecular function phenotype in which the observed rate of glutathione transferase activity is decreased in a cell culture in stationary phase.
Identifier: FYPO:0004050
Synonyms: decreased glutathione transferase activity in stationary phase; reduced glutathione transferase activity during stationary phase
Parent terms: is a decreased glutathione transferase activity

Genes whose perturbation gives this phenotype (2):
- gst2 (glutathione S-transferase Gst2): gst2delta (deletion, Enzyme assay data) PMID:12063243
- gst3 (glutathione S-transferase Gst3): gst3delta (deletion, Enzyme assay data) PMID:12063243
